diaph1
Homo sapiens, Harmonizome dataset GeneRIF Biological Term Annotations

diaphanous-related formin 1. This gene is a homolog of the Drosophila diaphanous gene, and has been linked to autosomal dominant, fully penetrant, nonsyndromic sensorineural progressive low-frequency hearing loss. Actin polymerization involves proteins known to interact with diaphanous protein in Drosophila and mouse. It has therefore been speculated that this gene may have a role in the regulation of actin polymerization in hair cells of the inner ear. Alternatively spliced transcript variants encoding distinct isoforms have been found for this gene. [provided by RefSeq, Jul 2008] (NCBI Entrez Gene Database, 1729)

Set type: biological term
Association: gene-biological term associations from literature-supported statements describing functions of genes
Measurement: association by literature curation

Genes (3):
- DIAPH1 (diaphanous related formin 1)
- MITF (melanocyte inducing transcription factor)
- RHOA (ras homolog family member A)
